microRNA set: Dysregulated miRNA Targeting in Insulin/PI3K-AKT Signaling
Species: Mus musculus
Database: miEAA, miRPathDB WikiPathways mature

microRNAs (9):
- mmu-miR-503-5p
- mmu-let-7e-5p
- mmu-miR-425-5p
- mmu-miR-878-5p
- mmu-miR-195a-5p
- mmu-miR-15a-5p
- mmu-miR-155-3p
- mmu-miR-29b-3p
- mmu-miR-29a-3p
